Phenotype: embryonic/larval oenocyte precursor
Species: Drosophila melanogaster
Database: FlyBase phenotype annotations (phenotypic class, or the anatomical structure affected)
Description: Embryonic/larval oenocyte precursors first become apparent during stage 11 when a small group of cells encircling each chordotonal organ precursor cell C1 become sickle shaped, making a double ringed 'whorl' around C1. Shortly afterwards (stage 11-12) these cells delaminate in two waves, (inner cells first) and migrate away to form an 'abdominal larval oenocyte group'.
Identifier: FBbt:00007021
Synonyms: larval oenocyte precursor
Parent terms: is a developing embryonic structure; is a somatic precursor cell; part of late extended germ band embryo; part of dorsal closure embryo

Genes whose perturbation gives this phenotype (7):
- abd-A (abdominal A): abd-A<UAS.Tag:MYC> (ectopic) PMID:18694568
- aos (argos): aos<Δ7> (increased number) PMID:15572130
- ato (atonal): ato<1> PMID:20478292
- bib (big brain): bib<1> PMID:1295737
- crn (crooked neck): crn<15H6> PMID:17178401
- hth (homothorax): hth<Meis1-P2> PMID:18694568
- sens (senseless): sens<E2> PMID:20478292
